# establishment or maintenance of cell polarity (GO:0007163)

Organism: Homo sapiens
Source: miEAA, GO Annotations indirect mature

microRNAs (725):
hsa-let-7a-2-3p, hsa-let-7a-5p, hsa-let-7b-5p, hsa-let-7c-3p, hsa-let-7c-5p, hsa-let-7e-5p, hsa-let-7g-3p, hsa-let-7i-3p, hsa-miR-1-3p, hsa-miR-100-5p, hsa-miR-101-3p, hsa-miR-101-5p, hsa-miR-106a-5p, hsa-miR-106b-5p, hsa-miR-107, hsa-miR-1178-3p, hsa-miR-1178-5p, hsa-miR-1179, hsa-miR-1199-3p, hsa-miR-1200, hsa-miR-1205, hsa-miR-1207-3p, hsa-miR-1207-5p, hsa-miR-122-5p, hsa-miR-1227-3p,
hsa-miR-122b-3p, hsa-miR-124-3p, hsa-miR-1247-3p, hsa-miR-1249-5p, hsa-miR-125a-5p, hsa-miR-125b-5p, hsa-miR-126-3p, hsa-miR-1261, hsa-miR-1262, hsa-miR-1266-5p, hsa-miR-1267, hsa-miR-127-5p, hsa-miR-1272, hsa-miR-1275, hsa-miR-1276, hsa-miR-1279, hsa-miR-1283, hsa-miR-1285-3p, hsa-miR-1287-5p, hsa-miR-129-5p, hsa-miR-1295a, hsa-miR-1295b-3p, hsa-miR-1296-5p, hsa-miR-1297, hsa-miR-1298-5p,
hsa-miR-1303, hsa-miR-1304-3p, hsa-miR-1306-5p, hsa-miR-1307-3p, hsa-miR-130a-3p, hsa-miR-130b-3p, hsa-miR-1321, hsa-miR-1322, hsa-miR-133a-3p, hsa-miR-133a-5p, hsa-miR-133b, hsa-miR-1343-3p, hsa-miR-1343-5p, hsa-miR-136-5p, hsa-miR-137-3p, hsa-miR-142-3p, hsa-miR-142-5p, hsa-miR-143-3p, hsa-miR-143-5p, hsa-miR-144-3p, hsa-miR-145-5p, hsa-miR-146a-5p, hsa-miR-146b-5p, hsa-miR-147a, hsa-miR-148b-3p,
hsa-miR-150-5p, hsa-miR-155-5p, hsa-miR-15a-5p, hsa-miR-15b-5p, hsa-miR-16-1-3p, hsa-miR-16-5p, hsa-miR-17-3p, hsa-miR-17-5p, hsa-miR-181a-5p, hsa-miR-181b-5p, hsa-miR-181c-5p, hsa-miR-181d-5p, hsa-miR-1827, hsa-miR-183-3p, hsa-miR-184, hsa-miR-185-3p, hsa-miR-185-5p, hsa-miR-186-3p, hsa-miR-18a-3p, hsa-miR-18a-5p, hsa-miR-18b-5p, hsa-miR-1908-5p, hsa-miR-1909-3p, hsa-miR-191-3p, hsa-miR-1910-3p,
hsa-miR-1913, hsa-miR-1915-3p, hsa-miR-192-3p, hsa-miR-193b-3p, hsa-miR-194-5p, hsa-miR-195-5p, hsa-miR-196a-5p, hsa-miR-1976, hsa-miR-19a-3p, hsa-miR-19b-3p, hsa-miR-200b-3p, hsa-miR-200c-3p, hsa-miR-203a-3p, hsa-miR-204-3p, hsa-miR-204-5p, hsa-miR-205-3p, hsa-miR-205-5p, hsa-miR-2053, hsa-miR-20a-3p, hsa-miR-20a-5p, hsa-miR-20b-5p, hsa-miR-21-3p, hsa-miR-21-5p, hsa-miR-210-3p, hsa-miR-2110,
hsa-miR-2115-3p, hsa-miR-2115-5p, hsa-miR-214-3p, hsa-miR-216a-5p, hsa-miR-216b-3p, hsa-miR-216b-5p, hsa-miR-218-1-3p, hsa-miR-218-5p, hsa-miR-219b-3p, hsa-miR-221-3p, hsa-miR-222-3p, hsa-miR-223-5p, hsa-miR-224-3p, hsa-miR-224-5p, hsa-miR-2355-5p, hsa-miR-23b-3p, hsa-miR-24-1-5p, hsa-miR-24-2-5p, hsa-miR-24-3p, hsa-miR-2467-3p, hsa-miR-25-3p, hsa-miR-2682-5p, hsa-miR-26a-5p, hsa-miR-26b-5p, hsa-miR-2861,
hsa-miR-2909, hsa-miR-299-3p, hsa-miR-29a-3p, hsa-miR-29b-3p, hsa-miR-29c-3p, hsa-miR-300, hsa-miR-301a-3p, hsa-miR-301b-3p, hsa-miR-302a-3p, hsa-miR-302b-3p, hsa-miR-302c-3p, hsa-miR-302d-3p, hsa-miR-302e, hsa-miR-302f, hsa-miR-3065-3p, hsa-miR-3065-5p, hsa-miR-30a-5p, hsa-miR-30c-2-3p, hsa-miR-30c-5p, hsa-miR-31-5p, hsa-miR-3116, hsa-miR-3119, hsa-miR-3120-5p, hsa-miR-3121-5p, hsa-miR-3135b,
hsa-miR-3150a-3p, hsa-miR-3153, hsa-miR-3155a, hsa-miR-3155b, hsa-miR-3157-5p, hsa-miR-3160-3p, hsa-miR-3160-5p, hsa-miR-3163, hsa-miR-3175, hsa-miR-3176, hsa-miR-3180, hsa-miR-3180-3p, hsa-miR-3180-5p, hsa-miR-3187-5p, hsa-miR-3191-5p, hsa-miR-3194-3p, hsa-miR-3194-5p, hsa-miR-3196, hsa-miR-32-3p, hsa-miR-32-5p, hsa-miR-3201, hsa-miR-320a-3p, hsa-miR-323a-5p, hsa-miR-324-3p, hsa-miR-324-5p,
hsa-miR-326, hsa-miR-329-3p, hsa-miR-329-5p, hsa-miR-330-3p, hsa-miR-331-3p, hsa-miR-335-3p, hsa-miR-335-5p, hsa-miR-337-3p, hsa-miR-33a-3p, hsa-miR-33a-5p, hsa-miR-33b-3p, hsa-miR-33b-5p, hsa-miR-340-3p, hsa-miR-34b-5p, hsa-miR-3529-3p, hsa-miR-3606-3p, hsa-miR-361-5p, hsa-miR-3611, hsa-miR-3612, hsa-miR-3613-3p, hsa-miR-3619-5p, hsa-miR-362-3p, hsa-miR-3620-3p, hsa-miR-3622a-3p, hsa-miR-3622a-5p,
hsa-miR-3622b-3p, hsa-miR-3622b-5p, hsa-miR-363-3p, hsa-miR-3646, hsa-miR-3652, hsa-miR-365a-3p, hsa-miR-365b-3p, hsa-miR-3661, hsa-miR-3662, hsa-miR-3663-3p, hsa-miR-3664-3p, hsa-miR-3664-5p, hsa-miR-3665, hsa-miR-3666, hsa-miR-367-3p, hsa-miR-367-5p, hsa-miR-3680-3p, hsa-miR-3686, hsa-miR-369-3p, hsa-miR-3692-5p, hsa-miR-370-3p, hsa-miR-371a-3p, hsa-miR-371a-5p, hsa-miR-371b-3p, hsa-miR-371b-5p,
hsa-miR-372-3p, hsa-miR-372-5p, hsa-miR-373-3p, hsa-miR-373-5p, hsa-miR-374a-3p, hsa-miR-374a-5p, hsa-miR-374b-3p, hsa-miR-374b-5p, hsa-miR-374c-5p, hsa-miR-375-3p, hsa-miR-376a-3p, hsa-miR-376b-3p, hsa-miR-377-5p, hsa-miR-378a-3p, hsa-miR-381-3p, hsa-miR-382-3p, hsa-miR-383-3p, hsa-miR-3911, hsa-miR-3912-3p, hsa-miR-3914, hsa-miR-3919, hsa-miR-3929, hsa-miR-3934-3p, hsa-miR-3934-5p, hsa-miR-3941,
hsa-miR-3945, hsa-miR-3960, hsa-miR-3973, hsa-miR-412-3p, hsa-miR-421, hsa-miR-425-3p, hsa-miR-4252, hsa-miR-4253, hsa-miR-4257, hsa-miR-4258, hsa-miR-4260, hsa-miR-4265, hsa-miR-4269, hsa-miR-4270, hsa-miR-4279, hsa-miR-4282, hsa-miR-4283, hsa-miR-4284, hsa-miR-4289, hsa-miR-429, hsa-miR-4295, hsa-miR-4296, hsa-miR-4300, hsa-miR-4304, hsa-miR-4310,
hsa-miR-4311, hsa-miR-432-3p, hsa-miR-4320, hsa-miR-4322, hsa-miR-4324, hsa-miR-4325, hsa-miR-4328, hsa-miR-4423-3p, hsa-miR-4426, hsa-miR-4430, hsa-miR-4434, hsa-miR-4436b-3p, hsa-miR-4436b-5p, hsa-miR-4438, hsa-miR-4441, hsa-miR-4446-3p, hsa-miR-4446-5p, hsa-miR-4456, hsa-miR-4464, hsa-miR-4465, hsa-miR-4467, hsa-miR-4468, hsa-miR-4477a, hsa-miR-4477b, hsa-miR-4478,
hsa-miR-4482-3p, hsa-miR-4485-5p, hsa-miR-4489, hsa-miR-4492, hsa-miR-4498, hsa-miR-449c-5p, hsa-miR-4503, hsa-miR-4505, hsa-miR-450a-2-3p, hsa-miR-450b-5p, hsa-miR-4514, hsa-miR-4516, hsa-miR-4518, hsa-miR-452-5p, hsa-miR-4522, hsa-miR-4524a-3p, hsa-miR-4524a-5p, hsa-miR-4524b-5p, hsa-miR-4525, hsa-miR-4531, hsa-miR-4533, hsa-miR-4537, hsa-miR-454-3p, hsa-miR-455-3p, hsa-miR-4632-5p,
hsa-miR-4638-5p, hsa-miR-4639-3p, hsa-miR-4646-5p, hsa-miR-4647, hsa-miR-4649-3p, hsa-miR-4651, hsa-miR-4654, hsa-miR-4656, hsa-miR-4662b, hsa-miR-4665-5p, hsa-miR-4666b, hsa-miR-4668-5p, hsa-miR-4673, hsa-miR-4676-3p, hsa-miR-4681, hsa-miR-4684-5p, hsa-miR-4685-5p, hsa-miR-4687-5p, hsa-miR-4692, hsa-miR-4693-5p, hsa-miR-4694-3p, hsa-miR-4695-5p, hsa-miR-4698, hsa-miR-4699-5p, hsa-miR-4701-3p,
hsa-miR-4705, hsa-miR-4706, hsa-miR-4707-3p, hsa-miR-4707-5p, hsa-miR-4708-3p, hsa-miR-4720-3p, hsa-miR-4722-3p, hsa-miR-4722-5p, hsa-miR-4723-5p, hsa-miR-4731-5p, hsa-miR-4735-3p, hsa-miR-4735-5p, hsa-miR-4736, hsa-miR-4738-3p, hsa-miR-4739, hsa-miR-4740-3p, hsa-miR-4742-5p, hsa-miR-4747-5p, hsa-miR-4748, hsa-miR-4749-5p, hsa-miR-4756-5p, hsa-miR-4761-3p, hsa-miR-4763-3p, hsa-miR-4766-3p, hsa-miR-4768-3p,
hsa-miR-4768-5p, hsa-miR-4769-5p, hsa-miR-4770, hsa-miR-4772-3p, hsa-miR-4775, hsa-miR-4787-3p, hsa-miR-4791, hsa-miR-4793-5p, hsa-miR-4794, hsa-miR-4797-5p, hsa-miR-4802-5p, hsa-miR-4804-5p, hsa-miR-483-3p, hsa-miR-484, hsa-miR-490-3p, hsa-miR-493-3p, hsa-miR-493-5p, hsa-miR-498-5p, hsa-miR-5001-3p, hsa-miR-5001-5p, hsa-miR-5003-3p, hsa-miR-5003-5p, hsa-miR-5004-3p, hsa-miR-5007-3p, hsa-miR-5007-5p,
hsa-miR-5008-5p, hsa-miR-500a-3p, hsa-miR-500a-5p, hsa-miR-501-3p, hsa-miR-501-5p, hsa-miR-5010-5p, hsa-miR-502-3p, hsa-miR-504-3p, hsa-miR-504-5p, hsa-miR-506-3p, hsa-miR-507, hsa-miR-5088-5p, hsa-miR-5089-5p, hsa-miR-5093, hsa-miR-510-3p, hsa-miR-512-3p, hsa-miR-513a-3p, hsa-miR-513c-3p, hsa-miR-515-3p, hsa-miR-516a-3p, hsa-miR-516b-3p, hsa-miR-5186, hsa-miR-5189-5p, hsa-miR-5193, hsa-miR-5195-3p,
hsa-miR-5195-5p, hsa-miR-5196-5p, hsa-miR-519a-3p, hsa-miR-519b-3p, hsa-miR-519c-3p, hsa-miR-519d-3p, hsa-miR-519e-3p, hsa-miR-520a-3p, hsa-miR-520a-5p, hsa-miR-520b-3p, hsa-miR-520c-3p, hsa-miR-520d-3p, hsa-miR-520e-3p, hsa-miR-520g-3p, hsa-miR-520h, hsa-miR-522-3p, hsa-miR-524-3p, hsa-miR-525-3p, hsa-miR-525-5p, hsa-miR-526b-3p, hsa-miR-539-5p, hsa-miR-541-3p, hsa-miR-542-3p, hsa-miR-544a, hsa-miR-544b,
hsa-miR-548aa, hsa-miR-548ac, hsa-miR-548ap-3p, hsa-miR-548as-3p, hsa-miR-548bb-3p, hsa-miR-548c-3p, hsa-miR-548d-3p, hsa-miR-548h-3p, hsa-miR-548l, hsa-miR-548n, hsa-miR-548p, hsa-miR-548t-3p, hsa-miR-548z, hsa-miR-550b-3p, hsa-miR-557, hsa-miR-5571-5p, hsa-miR-5572, hsa-miR-5582-5p, hsa-miR-5587-5p, hsa-miR-5589-3p, hsa-miR-5589-5p, hsa-miR-5591-5p, hsa-miR-561-3p, hsa-miR-568, hsa-miR-5681a,
hsa-miR-5689, hsa-miR-569, hsa-miR-5691, hsa-miR-5692a, hsa-miR-5692b, hsa-miR-5692c, hsa-miR-5693, hsa-miR-5697, hsa-miR-5698, hsa-miR-570-3p, hsa-miR-5700, hsa-miR-5701, hsa-miR-5702, hsa-miR-5703, hsa-miR-574-3p, hsa-miR-574-5p, hsa-miR-576-5p, hsa-miR-5787, hsa-miR-579-3p, hsa-miR-580-3p, hsa-miR-582-5p, hsa-miR-583, hsa-miR-586, hsa-miR-589-5p, hsa-miR-590-3p,
hsa-miR-595, hsa-miR-599, hsa-miR-603, hsa-miR-605-5p, hsa-miR-608, hsa-miR-6081, hsa-miR-6085, hsa-miR-6086, hsa-miR-6088, hsa-miR-6089, hsa-miR-612, hsa-miR-6124, hsa-miR-6132, hsa-miR-616-5p, hsa-miR-619-5p, hsa-miR-624-3p, hsa-miR-626, hsa-miR-629-5p, hsa-miR-631, hsa-miR-633, hsa-miR-637, hsa-miR-644a, hsa-miR-6499-3p, hsa-miR-650, hsa-miR-6500-3p,
hsa-miR-6501-3p, hsa-miR-6504-3p, hsa-miR-6506-5p, hsa-miR-6507-3p, hsa-miR-651-3p, hsa-miR-6510-3p, hsa-miR-6511a-5p, hsa-miR-6513-3p, hsa-miR-6515-5p, hsa-miR-6516-5p, hsa-miR-652-3p, hsa-miR-654-5p, hsa-miR-655-3p, hsa-miR-657, hsa-miR-659-3p, hsa-miR-660-3p, hsa-miR-661, hsa-miR-663a, hsa-miR-664a-5p, hsa-miR-664b-3p, hsa-miR-665, hsa-miR-670-3p, hsa-miR-6715b-5p, hsa-miR-6719-3p, hsa-miR-6721-5p,
hsa-miR-6722-3p, hsa-miR-6726-5p, hsa-miR-6727-3p, hsa-miR-6728-3p, hsa-miR-6729-3p, hsa-miR-6733-5p, hsa-miR-6735-5p, hsa-miR-6736-5p, hsa-miR-6738-3p, hsa-miR-6739-5p, hsa-miR-6741-3p, hsa-miR-6742-3p, hsa-miR-6746-3p, hsa-miR-6747-3p, hsa-miR-6749-3p, hsa-miR-6750-3p, hsa-miR-6751-5p, hsa-miR-6752-5p, hsa-miR-6754-5p, hsa-miR-6758-3p, hsa-miR-6762-3p, hsa-miR-6763-5p, hsa-miR-6764-5p, hsa-miR-6765-3p, hsa-miR-6769a-3p,
hsa-miR-6769a-5p, hsa-miR-6769b-5p, hsa-miR-6771-3p, hsa-miR-6772-5p, hsa-miR-6776-5p, hsa-miR-6778-3p, hsa-miR-6780a-3p, hsa-miR-6783-3p, hsa-miR-6784-3p, hsa-miR-6787-3p, hsa-miR-6787-5p, hsa-miR-6791-3p, hsa-miR-6792-5p, hsa-miR-6794-3p, hsa-miR-6796-3p, hsa-miR-6797-5p, hsa-miR-6801-5p, hsa-miR-6802-3p, hsa-miR-6802-5p, hsa-miR-6803-5p, hsa-miR-6804-3p, hsa-miR-6805-3p, hsa-miR-6805-5p, hsa-miR-6808-5p, hsa-miR-6809-3p,
hsa-miR-6809-5p, hsa-miR-6810-5p, hsa-miR-6813-5p, hsa-miR-6814-5p, hsa-miR-6815-5p, hsa-miR-6816-5p, hsa-miR-6818-5p, hsa-miR-6822-3p, hsa-miR-6825-5p, hsa-miR-6826-5p, hsa-miR-6827-3p, hsa-miR-6829-3p, hsa-miR-6829-5p, hsa-miR-6830-5p, hsa-miR-6833-3p, hsa-miR-6835-5p, hsa-miR-6836-3p, hsa-miR-6836-5p, hsa-miR-6837-5p, hsa-miR-6838-3p, hsa-miR-6839-3p, hsa-miR-6840-3p, hsa-miR-6842-5p, hsa-miR-6846-5p, hsa-miR-6847-3p,
hsa-miR-6847-5p, hsa-miR-6848-5p, hsa-miR-6852-5p, hsa-miR-6857-5p, hsa-miR-6860, hsa-miR-6862-3p, hsa-miR-6862-5p, hsa-miR-6865-5p, hsa-miR-6866-5p, hsa-miR-6867-5p, hsa-miR-6870-3p, hsa-miR-6870-5p, hsa-miR-6871-3p, hsa-miR-6872-3p, hsa-miR-6876-3p, hsa-miR-6879-5p, hsa-miR-6880-5p, hsa-miR-6881-3p, hsa-miR-6884-3p, hsa-miR-6888-3p, hsa-miR-6890-3p, hsa-miR-6893-3p, hsa-miR-6893-5p, hsa-miR-7-1-3p, hsa-miR-7-2-3p,
hsa-miR-7106-3p, hsa-miR-7109-5p, hsa-miR-7110-5p, hsa-miR-7111-5p, hsa-miR-7113-3p, hsa-miR-7113-5p, hsa-miR-7150, hsa-miR-7151-3p, hsa-miR-7153-5p, hsa-miR-7157-5p, hsa-miR-7158-5p, hsa-miR-7159-3p, hsa-miR-7159-5p, hsa-miR-7162-3p, hsa-miR-7162-5p, hsa-miR-744-5p, hsa-miR-760, hsa-miR-761, hsa-miR-762, hsa-miR-766-3p, hsa-miR-7843-5p, hsa-miR-7850-5p, hsa-miR-7851-3p, hsa-miR-7856-5p, hsa-miR-8057,
hsa-miR-8063, hsa-miR-8068, hsa-miR-8072, hsa-miR-8485, hsa-miR-875-3p, hsa-miR-877-3p, hsa-miR-885-5p, hsa-miR-888-3p, hsa-miR-888-5p, hsa-miR-891b, hsa-miR-892a, hsa-miR-892c-3p, hsa-miR-9-3p, hsa-miR-9-5p, hsa-miR-920, hsa-miR-92a-2-5p, hsa-miR-92a-3p, hsa-miR-92b-3p, hsa-miR-93-3p, hsa-miR-93-5p, hsa-miR-937-5p, hsa-miR-939-3p, hsa-miR-939-5p, hsa-miR-940, hsa-miR-98-5p
